PMC3842959-pone.0081437.s006.xls-T Vs N up-Unnamed 32
Homo sapiens, Enrichr library Rummagene signatures

Study: PMC3842959
Set type: gene sets mined from supplementary tables of open-access papers
Resource: https://rummagene.com/

Labelled up (243):
ACER2, ACOT7, ACVR2B, ADAM23, ADGRA1, ADGRE2, ADGRE5, AFF1, AK5, ANAPC11, ANKRD17, ANKRD34B, ARHGAP27, ARL4A, ASTN2, ATM, ATP1A1, BHLHE40, BTBD3, BTG3, C8orf44-SGK3, CA1, CACFD1, CACNA1A, CCDC77,
CCNE1, CCR5, CCSAP, CELF3, CGB1, CGB2, CGB3, CGB5, CGB7, CGB8, CHAT, CHRD, CILK1, CITED1, CLDN5, CLMP, COL26A1, CORO2A, CPLX2, CPSF7, CRNN, CSNK2A1, CSNK2A3, CTSA, DBNL,
DDAH1, DGCR2, DICER1, EIF2AK2, ELF4, ERLEC1, ERRFI1, EVI5L, EYA4, FAM13A, FAM149A, FBLN7, FBXO31, FCAMR, FCER1A, FLRT3, FLT1, FLT4, FNIP1, FUT7, GAS6, GAS7, GBA1, GDPGP1, GFRA1,
GLRB, GNAS, GP1BB, GSAP, GSPT1, HAGH, HHAT, HMGA1, HNRNPL, HSPB7, HSPD1, HTRA4, IFNA1, IFNA10, IFNA13, IFNA14, IFNA16, IFNA17, IFNA2, IFNA21, IFNA4, IFNA5, IFNA6, IFNA7, IFNA8,
IL1RAP, IL31, INHBA, INSIG1, ITGA11, ITPKA, JADE3, KCNMB2, KEAP1, KIAA0319, KIAA0930, KIFC3, KIR2DL1, KIR2DL2, KIR2DL3, KIR2DL4, KIR2DL5A, KIR2DL5B, KIR2DP1, KIR2DS1, KIR2DS2, KIR2DS3, KIR2DS4, KIR2DS5, KIR3DL1,
KIR3DL2, KIR3DL3, KIR3DP1, KIR3DS1, KLF11, KLHL5, LEFTY2, LEP, LGALS8, LHB, LHX3, LIMCH1, LITAF, LRRC8E, LY6H, MAFF, MAP3K9, MEN1, MFAP3, MICOS10-NBL1, MIER1, MKLN1, MMS22L, MRAS, MS4A5,
MYH8, NBL1, NCR3, NFKBIZ, NLGN4X, NLGN4Y, NPNT, NT5E, OPRK1, OR2T12, OR2T33, OR2T8, P2RX5, PAK3, PAM, PANK2, PAPPA2, PCDH8, PCDHB2, PEX26, PHACTR4, PHC3, PIP5K1A, PKD2L1, PLIN2,
PLS1, PRCP, PRICKLE1, PROCR, PRPS2, PRR5, PRRG1, PTX4, PUDP, PUS1, PXN, RAB3IP, RASA1, RASEF, RBFOX2, RBP1, RGS20, RNASE2, RNASE3, RNPS1, RPAP1, RRP9, SALL1, SCUBE2, SDC1,
SEC23B, SFTPB, SGK3, SH2D4A, SH3BP2, SIGLEC14, SIGLEC5, SIPA1, SLC35C1, SLC44A3, SMAGP, SMARCD3, SNX16, SPAG1, SPAG4, ST6GAL1, ST8SIA3, STAG3, SYPL1, TCEAL5, TIMP2, TMEM121B, TNFRSF25, TNIP2, TRAF3IP2,
TRAPPC5, TREM1, TSHB, TXNDC8, UBE2L6, UBE3B, VASH2, VTCN1, WBP2NL, WDR83, YWHAZ, ZNF268, ZNF32, ZNF398, ZNF484, ZNF516, ZNF580, ZNF880
